Organism: Homo sapiens
Source: KEA3, ARCHS4.coexp library
Content: genes co-expressed with the kinase across public RNA-seq samples

Co-expressed genes (300):
EVI2B, ACAP2, RPS4XP5, TCAF2, MYO1F, GALR1, SLC14A2, LILRA6, ZDHHC18, KCNV1, NCF2, STEAP4, MCTP2, VNN2, ARHGAP25, MNDA, HLA-E, ZNF780A, IL17RA, ABTB1, NAIP, AKR1B15, KLRD1, CAPS2, PTPRJ,
ADGRG3, SRD5A1, ADAM32, HCLS1, TPH2, CYSLTR1, FCRL5, AKNA, SECTM1, DELEC1, IRF9, MOB3A, TOGARAM2, LCP2, APBB1IP, ZNF37BP, FBXO15, CORO1A, HELB, TSC22D2, SLFN12L, LYN, SLC25A37, TRIM22, WIPF1,
NCF1, GVINP1, CLEC12A, GMIP, ANKRD20A3P, DDX60L, NFAM1, ZBP1, IQCF3, PARP15, CASP4, ATG16L2, HLA-L, B4GALNT2, SSH2, SIRPB2, HLA-B, HCG27, TLR6, MXD1, ODF2L, SLC12A9, IGFL4, CLEC7A, DPYD,
FGR, LILRA1, DOK3, LYST, FPR1, TMEM182, MR1, CARD8, POTEC, STK33, OLA1P3, TXNIP, CCDC144A, CD53, GCA, CXCR1, SHISA9, ADGRE3, LDHAL6CP, USP15, RNF149, TMEM154, MEGF9, OR4A18P, LRRC25,
AQP9, ZSCAN30, CLEC4E, BTN3A1, SPI1, ADGRE5, ATP9B, P2RY13, TLR4, CYB5R5, RPAP2, LILRA5, IGSF6, INO80C, FRK, TNFRSF10C, ANKRD44, CCDC122, ARAP1, PLCB2, HERC2P4, INKA2, C5AR1, GADL1, REXO1L1P,
PSD4, PADI4, MYLK3, INTU, CR1, DOCK2, EFCAB6, SPATA6L, FYB1, N4BP2L2, CFAP69, FGD3, NADK, ICAM3, ATP10B, DYNAP, APOBR, CCDC169, R3HDM4, CYTH4, DPEP2, TET2, SORL1, FCGR3B, TRANK1,
RASSF2, LST1, HTRA4, APOBEC3A, FAM157A, EPPIN, STK10, FSIP2, FMNL1, ACOT11, BST1, FOXD4L5, TIGD1, POU5F2, TEX35, CCDC30, DOCK11, GLIPR1L2, LILRB3, TMC2, CCDC88B, TMEM212, XAF1, NAMPT, FRAT1,
IL6R, PUS7L, ATP5F1AP10, ARHGAP30, PTPRC, DOCK8, SMCHD1, ZNF280D, GPSM3, CTSS, NCF1C, SHC4, PROK2, TRAPPC3L, GLT1D1, WAS, APAF1, CLN5, ALOX5, SP110, ADAM8, ZNF37A, APOL4, ZBTB37, SPTLC3,
WHAMMP3, APOL6, ABCA9, WTIP, PCDHA4, CFP, SIGLEC5, ZNF670-ZNF695, ASTN2, SZT2, ASB4, CFLAR, FLI1, NLRP12, FPR2, FFAR2, CYB5R4, ZNF471, TRIM38, TEX9, ADAMTSL3, MIPOL1, MMP25, GBP4, CYP4F3,
SIGLEC14, LRRK2, JAML, KIAA1328, MX2, NHSL2, ARRB2, NCOA4, IRF2, CSF2RB, HTN1, PARP14, ANKRD20A19P, MYORG, CSF3R, ADGRE1, ALPK1, SULT1B1, SEMA4D, PIK3CD, CCDC125, HLA-C, NCF4, CXCR2, ZNF480,
FAM228B, NXNL2, CEACAM3, LCP1, FGL2, NIBAN1, SFT2D2, VNN3P, HCK, KYNU, TLR8, CPPED1, TTC7B, ARHGAP9, DDHD1, RASGRP4, PGBD2, NLRC4, HLA-DQA1, DENND3, MEFV, HTN3, CYP46A1, KCNE3, WDPCP,
NCF1B, ARHGAP45, FAM47E, SELL, RIPOR2, OR11A1, LILRA2, KRIT1, ADGRE2, SIRPB1, THEMIS2, PLXNC1, ITM2B, ITGB2, CCR2, SMAP2, SCART1, LSP1, SLC22A25, PTAFR, TLR1, EFHC1, HK3, ERVW-1, ASB3

Kinase: RNASEL (ribonuclease L)
